Organism: Homo sapiens
Source: Harmonizome dataset GO Biological Process Annotations 2015
Set type: biological process

Genes (1191):
ABCA1, ABCA12, ABCA13, ABCA4, ABCA7, ABCB11, ABCC11, ABCC2, ABCC3, ABCC5, ABCC8, ABCC9, ABCD1, ABCG1, ABCG8, ACACA, ACACB, ACE, ACSL1, ACSL3, ACSL4, ACSL6, ADA, ADAMTS8, ADCYAP1,
ADORA3, ADRA1A, AGXT, AKR1C1, AKR1C4, ALB, ANK1, ANK2, ANKH, ANO1, ANO10, ANO2, ANO3, ANO4, ANO5, ANO6, ANO7, ANO8, ANO9, ANXA1, ANXA6, AOC1, AOC3, APBA1, APOA1,
APOA2, APOA5, APOC1, APOC2, APOC3, APOE, APOL1, AQP1, AQP10, AQP11, AQP2, AQP3, AQP4, AQP5, AQP6, AQP7, AQP8, AQP9, ARHGEF9, ARL6IP5, ARMC1, ASIC1, ASIC2, ASIC3, ASIC4,
ASIC5, ATOX1, ATP10A, ATP10B, ATP10D, ATP11A, ATP11B, ATP11C, ATP12A, ATP13A1, ATP13A2, ATP13A3, ATP13A4, ATP13A5, ATP1A1, ATP1A2, ATP1A3, ATP1A4, ATP1B1, ATP1B2, ATP1B3, ATP1B4, ATP2A1, ATP2A2, ATP2A3,
ATP2B1, ATP2B2, ATP2B3, ATP2B4, ATP2C1, ATP2C2, ATP4A, ATP4B, ATP5F1A, ATP5F1B, ATP5F1C, ATP5F1D, ATP5F1E, ATP5MC1, ATP5MC2, ATP5MC3, ATP5ME, ATP5MF, ATP5MG, ATP5MGL, ATP5PB, ATP5PD, ATP5PF, ATP5PO, ATP6AP1,
ATP6AP1L, ATP6V0A1, ATP6V0A2, ATP6V0A4, ATP6V0B, ATP6V0C, ATP6V0D1, ATP6V0D2, ATP6V0E1, ATP6V0E2, ATP6V1A, ATP6V1B1, ATP6V1B2, ATP6V1C1, ATP6V1C2, ATP6V1D, ATP6V1E1, ATP6V1E2, ATP6V1F, ATP6V1G1, ATP6V1G2, ATP6V1G3, ATP6V1H, ATP7A, ATP7B,
ATP8A1, ATP8A2, ATP8B1, ATP8B2, ATP8B3, ATP8B4, ATP9A, ATP9B, AVP, AZIN2, BAAT, BAK1, BAX, BDKRB2, BDNF, BEST1, BEST2, BEST3, BEST4, BHLHA15, BSND, BSPRY, BTK, CA1, CA12,
CA13, CA14, CA2, CA3, CA4, CA5A, CA5B, CA6, CA7, CA9, CACFD1, CACHD1, CACNA1A, CACNA1B, CACNA1C, CACNA1D, CACNA1E, CACNA1F, CACNA1G, CACNA1H, CACNA1I, CACNA1S, CACNA2D1, CACNA2D2, CACNA2D3,
CACNA2D4, CACNB1, CACNB2, CACNB3, CACNB4, CACNG1, CACNG2, CACNG3, CACNG4, CACNG5, CACNG6, CACNG7, CACNG8, CALCRL, CALHM1, CALHM2, CALHM3, CALHM4, CALHM5, CALHM6, CAMK2A, CAMK2B, CAMK2G, CASK, CASQ1,
CASQ2, CASR, CATSPER1, CATSPER2, CATSPER3, CATSPER4, CAV1, CBLIF, CCL19, CCL21, CCL3, CCL5, CCL8, CCN2, CCR1, CCR5, CCR7, CCS, CCT8L2, CD36, CDC50A, CDH23, CDK2, CDK5, CDKN1B,
CETP, CFTR, CHERP, CHP1, CHRFAM7A, CHRM5, CHRNA1, CHRNA10, CHRNA2, CHRNA3, CHRNA4, CHRNA5, CHRNA6, CHRNA9, CHRNB1, CHRNB2, CHRNB3, CHRNB4, CHRND, CHRNE, CHRNG, CLCA1, CLCA2, CLCA4, CLCC1,
CLCN1, CLCN2, CLCN3, CLCN4, CLCN5, CLCN6, CLCN7, CLCNKA, CLCNKB, CLDN10, CLDN15, CLDN16, CLIC1, CLIC2, CLIC3, CLIC4, CLIC5, CLIC6, CLN3, CLN8, CLNS1A, CLTC, CNGA1, CNGA2, CNGA3,
CNGA4, CNGB1, CNGB3, CNNM1, CNNM2, CNNM3, CNNM4, COA6, COMMD3, COMMD9, CORO1A, COX10, COX11, COX15, COX17, COX4I1, COX4I2, COX5A, COX5B, COX6A1, COX6A2, COX6B1, COX6B2, COX6C, COX7A1,
COX7A2, COX7A2L, COX7B, COX7B2, COX7C, COX8A, COX8C, COXFA4, CP, CPLX1, CPT1A, CPT1B, CPT2, CPTP, CRACR2A, CRACR2B, CROT, CSN2, CTNS, CUL5, CUTC, CYB5A, CYBB, CYP27B1, CYSLTR1,
DDIT3, DMAC2L, DNM2, DRD1, DRD2, DRD3, DRD4, EDN1, EDNRA, EMB, ENPP1, ENPP3, ERO1A, F2R, FABP1, FABP3, FABP6, FCER1A, FCER1G, FGF2, FKBP1A, FKBP1B, FKBP4, FOLR1, FOLR2,
FOLR3, FTH1, FTHL17, FTL, FTMT, FXN, FXYD1, FXYD2, FXYD3, FXYD4, FXYD5, FXYD7, FYN, GABRA1, GABRA2, GABRA3, GABRA4, GABRA5, GABRA6, GABRB1, GABRB2, GABRB3, GABRD, GABRE, GABRG1,
GABRG2, GABRG3, GABRP, GABRQ, GABRR1, GABRR2, GABRR3, GAR1, GAS6, GCK, GET3, GIPC1, GJA1, GJA4, GJA5, GJC1, GJD3, GLRA1, GLRA2, GLRA3, GLRA4, GLRB, GLS, GLS2, GOT2,
GPM6A, GRIA1, GRIA2, GRIA3, GRIA4, GRID1, GRID2, GRIK1, GRIK2, GRIK3, GRIK4, GRIK5, GRIN1, GRIN2A, GRIN2B, GRIN2C, GRIN2D, GRIN3A, GRIN3B, GRM2, GRM7, HBB, HCN1, HCN2, HCN3,
HCN4, HEPH, HEPHL1, HFE, HPN, HTR2A, HTR2B, HTR2C, HTR3A, HTR3B, HTR3C, HTR3D, HTR3E, HTT, HVCN1, IBTK, IL1RAPL1, IP6K2, IREB2, ITGAV, ITPR1, ITPR2, ITPR3, JPH1, JPH2,
JPH3, JPH4, KCNA1, KCNA10, KCNA2, KCNA3, KCNA4, KCNA5, KCNA6, KCNA7, KCNAB1, KCNAB2, KCNAB3, KCNB1, KCNB2, KCNC1, KCNC2, KCNC3, KCNC4, KCND1, KCND2, KCND3, KCNE1, KCNE2, KCNE3,
KCNE4, KCNE5, KCNF1, KCNG1, KCNG2, KCNG3, KCNG4, KCNH1, KCNH2, KCNH3, KCNH4, KCNH5, KCNH6, KCNH7, KCNH8, KCNIP1, KCNIP2, KCNIP3, KCNIP4, KCNJ1, KCNJ10, KCNJ11, KCNJ12, KCNJ13, KCNJ14,
KCNJ15, KCNJ16, KCNJ2, KCNJ3, KCNJ4, KCNJ5, KCNJ6, KCNJ8, KCNJ9, KCNK1, KCNK10, KCNK12, KCNK13, KCNK15, KCNK16, KCNK17, KCNK18, KCNK2, KCNK3, KCNK4, KCNK5, KCNK6, KCNK7, KCNK9, KCNMA1,
KCNMB1, KCNMB2, KCNMB3, KCNMB4, KCNN1, KCNN2, KCNN3, KCNN4, KCNQ1, KCNQ2, KCNQ3, KCNQ4, KCNQ5, KCNS1, KCNS2, KCNS3, KCNT1, KCNT2, KCNU1, KCNV1, KCNV2, KISS1R, KLHL3, LASP1, LCK,
LCN1, LCN12, LCN2, LDLR, LHFPL5, LMTK2, LOXHD1, LRRC26, LRRC38, LRRC52, LRRC55, LRRC8A, LRRC8B, LRRC8C, LRRC8D, LRRC8E, LTF, LYN, MAGT1, MCOLN1, MCOLN2, MCOLN3, MCU, MCUB, MCUR1,
MELTF, MFSD2A, MICU1, MICU2, MIP, MLC1, MMGT1, MPC1, MPC1L, MPC2, MRS2, MS4A12, MT-ATP6, MT-ATP8, MT-CO1, MT-CO2, MT-CO3, MT-CYB, MT3, MTMR6, MYB, MYO6, NALCN, NCS1, NDUFA9,
NECTIN1, NEDD4L, NFATC1, NFKBIE, NHERF1, NHERF4, NIPA1, NIPA2, NIPAL1, NIPAL2, NIPAL3, NIPAL4, NMB, NMUR1, NMUR2, NNT, NOL3, NOX1, NOX5, NPC2, NPY, NSF, NTRK2, OAZ3, OCA2,
OPRM1, ORAI1, ORAI3, OSTM1, P2RX1, P2RX2, P2RX3, P2RX4, P2RX5, P2RX6, P2RX7, P2RY12, P2RY4, P2RY6, PANX1, PANX2, PANX3, PARK7, PCTP, PCYOX1, PDE2A, PDPN, PDZD11, PDZK1, PEX3,
PICALM, PIEZO1, PIEZO2, PITPNA, PITPNB, PITPNC1, PITPNM1, PITPNM3, PKD1, PKD1L1, PKD1L2, PKD1L3, PKD2, PKD2L1, PKD2L2, PKDREJ, PLA2G10, PLA2G1B, PLA2G4A, PLA2G4F, PLA2G5, PLCG2, PLCZ1, PLIN2, PLLP,
PLN, PLP2, PNPLA8, PPARA, PPARD, PPARG, PPFIA1, PPFIA2, PPFIA3, PPFIA4, PPP3CA, PRAF2, PRELID1, PRELID2, PRELID3A, PRELID3B, PRKAA2, PRKAB2, PRKAG2, PRKCB, PRKCE, PRKN, PSEN1, PSEN2, PTGER3,
PTPRC, RAB11B, RAB3A, RACGAP1, RAF1, RAMP1, RAMP2, RAMP3, RASA3, REP15, REST, RHAG, RHBG, RHCE, RHCG, RHD, RIMS1, RPS27A, RYR1, RYR2, RYR3, S100A6, SARAF, SCARA5, SCARB1,
SCN10A, SCN11A, SCN1A, SCN1B, SCN2A, SCN2B, SCN3A, SCN3B, SCN4A, SCN4B, SCN5A, SCN7A, SCN8A, SCN9A, SCNN1A, SCNN1B, SCNN1D, SCNN1G, SCO1, SCO2, SELENOK, SERINC1, SERINC2, SERINC3, SERINC5,
SFXN1, SFXN2, SFXN3, SFXN4, SFXN5, SGK1, SGK2, SH3BP4, SHROOM2, SLC10A1, SLC10A2, SLC10A3, SLC10A4, SLC10A5, SLC10A6, SLC10A7, SLC11A1, SLC11A2, SLC12A1, SLC12A2, SLC12A3, SLC12A4, SLC12A5, SLC12A6, SLC12A7,
SLC12A8, SLC12A9, SLC13A1, SLC13A2, SLC13A3, SLC13A4, SLC13A5, SLC15A1, SLC15A2, SLC15A3, SLC15A4, SLC16A1, SLC16A10, SLC16A11, SLC16A12, SLC16A13, SLC16A14, SLC16A2, SLC16A3, SLC16A4, SLC16A5, SLC16A6, SLC16A7, SLC16A8, SLC16A9,
SLC17A1, SLC17A2, SLC17A3, SLC17A4, SLC17A5, SLC17A6, SLC17A7, SLC17A8, SLC18A2, SLC18A3, SLC19A1, SLC19A2, SLC1A1, SLC1A2, SLC1A3, SLC1A4, SLC1A5, SLC1A6, SLC1A7, SLC20A1, SLC20A2, SLC22A1, SLC22A11, SLC22A12, SLC22A13,
SLC22A14, SLC22A15, SLC22A16, SLC22A17, SLC22A2, SLC22A20P, SLC22A23, SLC22A24, SLC22A3, SLC22A4, SLC22A5, SLC22A6, SLC22A7, SLC22A8, SLC22A9, SLC23A1, SLC23A2, SLC24A1, SLC24A2, SLC24A3, SLC24A4, SLC24A5, SLC25A1, SLC25A10, SLC25A11,
SLC25A12, SLC25A13, SLC25A15, SLC25A17, SLC25A20, SLC25A22, SLC25A24, SLC25A25, SLC25A26, SLC25A28, SLC25A3, SLC25A32, SLC25A37, SLC25A42, SLC25A6, SLC26A1, SLC26A10P, SLC26A11, SLC26A2, SLC26A3, SLC26A4, SLC26A5, SLC26A6, SLC26A7, SLC26A8,
SLC26A9, SLC27A1, SLC27A2, SLC27A4, SLC27A5, SLC27A6, SLC2A1, SLC2A10, SLC2A2, SLC2A9, SLC30A1, SLC30A10, SLC30A2, SLC30A3, SLC30A4, SLC30A5, SLC30A6, SLC30A7, SLC30A8, SLC30A9, SLC31A1, SLC31A2, SLC32A1, SLC33A1, SLC33A2,
SLC34A1, SLC34A2, SLC34A3, SLC35A1, SLC35A2, SLC35A3, SLC35A4, SLC35A5, SLC35B1, SLC35B2, SLC35B4, SLC35D1, SLC35G1, SLC36A1, SLC36A2, SLC36A3, SLC36A4, SLC38A1, SLC38A10, SLC38A11, SLC38A2, SLC38A3, SLC38A4, SLC38A5, SLC38A6,
SLC38A7, SLC38A8, SLC38A9, SLC39A1, SLC39A10, SLC39A11, SLC39A12, SLC39A13, SLC39A14, SLC39A2, SLC39A3, SLC39A4, SLC39A5, SLC39A6, SLC39A7, SLC39A8, SLC39A9, SLC3A1, SLC3A2, SLC40A1, SLC41A1, SLC41A2, SLC41A3, SLC43A1, SLC43A2,
SLC44A1, SLC44A2, SLC44A4, SLC46A1, SLC47A1, SLC4A1, SLC4A10, SLC4A11, SLC4A2, SLC4A3, SLC4A4, SLC4A5, SLC4A7, SLC4A8, SLC4A9, SLC51A, SLC51B, SLC52A1, SLC52A2, SLC52A3, SLC5A1, SLC5A10, SLC5A11, SLC5A12, SLC5A2,
SLC5A4, SLC5A5, SLC5A6, SLC5A7, SLC5A8, SLC5A9, SLC60A2, SLC61A1, SLC66A1, SLC67A1, SLC6A1, SLC6A11, SLC6A12, SLC6A13, SLC6A14, SLC6A15, SLC6A17, SLC6A18, SLC6A19, SLC6A20, SLC6A3, SLC6A4, SLC6A5, SLC6A6, SLC6A7,
SLC6A8, SLC6A9, SLC75A1, SLC7A1, SLC7A10, SLC7A11, SLC7A13, SLC7A14, SLC7A2, SLC7A3, SLC7A4, SLC7A5, SLC7A6, SLC7A7, SLC7A8, SLC7A9, SLC8A1, SLC8A2, SLC8A3, SLC8B1, SLC9A1, SLC9A2, SLC9A3, SLC9A4, SLC9A5,
SLC9A6, SLC9A7, SLC9A8, SLC9A9, SLC9B1, SLC9B2, SLC9C1, SLC9C2, SLC9D1, SLCO1A2, SLCO1B1, SLCO1B3, SLCO1C1, SLCO2A1, SLCO2B1, SLCO3A1, SLCO4A1, SLCO4C1, SLN, SMDT1, SNAP23, SNAP25, SNCA, SNX3, SPX,
SRI, STARD10, STEAP1, STEAP1B, STEAP2, STEAP3, STEAP4, STIM1, STIM2, STOML2, STX1A, STXBP1, SURF1, SVOP, SYK, SYT1, TAF7, TCIRG1, TCN1, TCN2, TF, TFR2, TFRC, TG, TMC1,
TMC2, TMC3, TMC4, TMC5, TMC6, TMC7, TMC8, TMEM165, TMEM266, TMEM37, TMEM38A, TMEM38B, TMEM63A, TMEM63B, TMEM63C, TOMM40, TOMM40L, TPCN1, TPCN2, TPT1, TPTE, TPTE2, TRAPPC10, TRDN, TRIAP1,
TRPA1, TRPC1, TRPC3, TRPC4, TRPC4AP, TRPC5, TRPC6, TRPC7, TRPM1, TRPM2, TRPM3, TRPM4, TRPM5, TRPM6, TRPM7, TRPM8, TRPV1, TRPV2, TRPV3, TRPV4, TRPV5, TRPV6, TSC1, TSC22D3, TSPO,
TSPOAP1, TTYH1, TTYH2, TTYH3, TUSC3, UBA52, UBB, UBC, UCP1, UCP2, UCP3, UNC13B, UNC79, UNC80, UQCR10, UQCR11, UQCRC1, UQCRFS1, UQCRH, UQCRQ, VAMP2, VDAC1, VDAC2, VDAC3, VDR,
VPS4B, VPS9D1, WNK1, WNK4, WWP1, XBP1, XCL1, XCR1, XK, YWHAE, YWHAZ, ZACN, ZDHHC13, ZDHHC17, ZP2, ZP3

Set: ion transport
The directed movement of charged atoms or small charged molecules into, out of or within a cell, or between cells, by means of some agent such as a transporter or pore. (Gene Ontology, GO_0006811)
Link: http://amigo.geneontology.org/amigo/term/GO:0006811
